ZNF621 (zinc finger protein 621)
Homo sapiens, ChEA3 tissue library, colon

Content: genes co-expressed with the factor in samples of this tissue

Co-expressed genes (300):
ZNF562, DDHD1, CYB5R5, XRCC2, KCNB1, ZNF37A, ZNF37BP, PUS7L, METTL8, TEX9, TYW5, AL023806.1, RBM28, OLA1P3, FAM227A, TIGD1, CEP89, UNC80, ZSCAN30, KCNC4, USP49, INTU, LCLAT1, ZNF445, ATP6V0A2,
FNTA, PIK3C3, STK33, SCD5, RP11-453N18.1, CLN5, GVQW1, FAM228B, CCDC30, POU5F2, RAD51D, CFL1P1, RP11-646I6.3, CCDC125, RILPL1, CSPG4P12, SHC4, CFAP92, CCDC144A, AL354822.1, PLEKHA5, STK3, PIAS2, KAT7, ZNF670-ZNF695,
ZNF8, MED28, PCNX4, ADAMTS16, KYNU, FAM241A, RPAP2, ZNF667, DENND2C, HTN1, MLANA, FRK, TMC2, ZFP14, TTC7B, NRDE2, HNRNPA1P54, ZNF788P, CTD-2554C21.2, RP11-169L17.3, MIPOL1, PLEKHD1, TCTN1, RP11-99A14.1, GPALPP1,
EFCAB3, AGO3, KLRD1, CEP135, PLEKHA1, SFXN2, ERVW-1, LDHAL6CP, ZNF527, PDE12, ADAM32, MPV17L, S100PBP, EFCAB6, CCDC122, ST8SIA5, FGF13, CFAP69, ARIH1, SSTR2, RP11-124L9.2, TTC34, KIR3DX1, AC008072.1, SLC4A5,
MCF2L2, AP002962.1, EYS, ABRAXAS1, WHAMMP2, GSTO2, ADGRD2, ASB3, SRD5A1, CFAP251, SCART1, PKD1L2, GALR1, KIF6, WHAMMP3, PGBD2, RPGRIP1L, ALG10B, CTCFL, HELB, ZNF431, ZNF714, ZNF559, TMEM106B, ZNF225,
SLC1A6, AC000367.1, PGBD4, CFAP74, WTIP, FBXW12, ZNF891, RP11-749H20.3, ASPA, ACOXL, DBT, SLC7A14, PCDHA4, SPATA6L, RNF115, AVL9, MED17, NPFFR1, ZNF713, ZNF382, MMS22L, FER, CCL16, RP11-484L7.2, DNAL1,
C2orf92, IMPG2, CYP46A1, ZNF780A, CSMD3, ZDHHC15, NEGR1, DNAH11, MTO1, SMAD2, ATXN3, TRMT9B, ANKLE1, ICE2, KLF8, ZNF493, CIMIP5, ZFP42, ORC4, MORC4, KCNA7, SPTLC3, RP5-1063M23.3, ARL17A, ZNF480,
AKR1B15, KCNJ14, ZNF471, ZBTB37, ODF2L, RP11-307A17.2, KIAA2012, SCAND2P, TOGARAM2, NFX1, EPPIN, SEC14L6, HTN3, RP11-74M13.4, WDPCP, TMEM212, BEND6, GTF2IP7, CACNB4, SLC16A7, NXNL2, DYNAP, ZNF419, CACNG8, KIN,
EFCAB12, GADL1, ARHGAP28, ANKRD20A19P, ZNF26, SRGAP1, GPR137C, CCDC38, TRAPPC3L, PCDHGA8, TMEM213, FBXO15, RHD, BCO2, TMEM68, GLB1L3, CORIN, TMEM192, CYSLTR1, RPS6KA5, ACBD7, DNAJC10, CEP126, RP5-1000K24.2, NANOG,
ZNF333, GCSAML, EXOSC6, KCNMB3, TPH2, SCRG1, ICA1L, ZNF470, SLC35E3, TPRXL, RDH16, PPIP5K2, ZNF765, TCAF2, AP4S1, CFAP221, LYRM7, BSND, UNC13C, SAG, PDZD9, OR7D2, NPAP1, CTD-2311M21.2, TTL,
LIN28A, ZYG11A, MDM4, DNTTIP2, TPTE2P2, KIAA1328, RP11-58E21.1, CYP4F8, SV2B, SLC13A4, ZNF774, DRC8, ZNF483, YWHAQP5, DOCK7, CACNA1A, C8orf34, RP11-586D19.1, NEDD4, ZKSCAN3, ZNF826P, USP8, FAM153CP, RSKR, ARSG,
TRIM73, TEX35, CATSPER2, PRDM14, MGAT4C, LRCH3, SLC4A8, OPRM1, SLC2A11, PLA2G2C, FBXO22, AC156455.2, CAPS2, CASP14, SZT2, FAM47E, CECR7, SLC16A10, KCNG4, ZC3H11D, AACS, ESR2, ZNF557, ZBTB8B, IQCF3
